# skeletal muscle fiber differentiation

Organism: Homo sapiens
Source: Gene Ontology annotations
Aspect: biological process
Evidence codes: IEA electronic annotation; ISS sequence or structural similarity

The process in which a relatively unspecialized cell acquires specialized features of a skeletal muscle fiber cell. Skeletal muscle fiber differentiation starts with myoblast fusion and the appearance of specific cell markers (this is the cell development step). Then individual skeletal muscle fibers fuse to form bigger myotubes and start to contract.

Genes annotated directly (2):
- KLHL40 (kelch like family member 40): involved in, ISS
- SIX4 (SIX homeobox 4): involved in, ISS; IEA

Identifier: GO:0098528
Parent terms: is a myotube differentiation; is a skeletal muscle cell differentiation
